Organism: Drosophila melanogaster
Source: Gene Ontology annotations
Aspect: biological process
Evidence codes: IDA direct assay; IMP mutant phenotype; ISS sequence or structural similarity; NAS non-traceable author statement

Genes annotated directly (17):
- grp (grapes): involved in, NAS PMID:9197245
- Cad96Ca (Cadherin 96Ca): involved in, NAS PMID:9731193
- Cdk8 (Cyclin-dependent kinase 8): involved in, IDA PMID:8730095
- hpo (hippo): involved in, IDA PMID:12941273
- trc (tricornered): involved in, IDA PMID:15479641; ISS
- mbt (mushroom bodies tiny): involved in, IMP PMID:12490550
- Ror (Ror): involved in, NAS PMID:8394009
- Pink1 (PTEN-induced putative kinase 1): involved in, IMP PMID:27906179
- Ack-like (Activated Cdc42 kinase-like): involved in, NAS PMID:9731193
- CG9886 (uncharacterized protein): involved in, ISS
- Haspin (haspin): involved in, ISS
- InR (Insulin-like receptor): involved in, IMP PMID:8603594
- fj (four-jointed): involved in, IDA (has input ft) PMID:20434335
- lok (loki): involved in, NAS PMID:9507063
- Dref (DNA replication-related element factor): involved in, ISS
- slpr (slipper): involved in, IDA PMID:12676357
- Myt1 (Myt1): involved in, IDA PMID:12072468

Further genes annotated to more specific terms (2):
- JIL-1 (JIL-1 kinase)
- Pkn (Protein kinase N)

GO term: protein phosphorylation
The process of introducing a phosphate group on to a protein.
Identifier: GO:0006468
Synonyms: protein amino acid phosphorylation
Parent terms: is a phosphorylation; is a protein modification process
Child terms with annotated genes: peptidyl-serine phosphorylation (2); protein autophosphorylation (5)
